Gene set: MP:0000807 abnormal hippocampus morphology
Species: Mus musculus
Database: Enrichr library MGI Mammalian Phenotype 2017
Set type: genes associated with a phenotype

Genes (86):
Zic5, Bad, Pura, Thra, Dbn1, Cadm1, Mt3, Nfia, Suz12, Kcnq3, Gli3, Mecp2, Mboat7, Neurod1, Dcx, Dscam, Cdk5r1, Socs7, Prickle1, Zfp423, Man2b1, Pomgnt1, Sod2, Pafah1b1, Lhx6,
Pcnt, Bcl2l11, Zic3, Jam3, Foxc1, Ap3m2, Nfix, Ppt1, Dyrk1a, Pex7, Ppargc1a, Kif1b, Fyn, Plxna3, Abi2, Vac14, Map1b, Chd7, Sp4, Limk1, Reln, Cdkn1b, Map2, Mapk8ip3, Cln3,
Trib2, Bid, Apoe, Kif14, Npas3, Basp1, Htt, St8sia2, Cr1l, Ppp1r9b, Cd81, Prnp, Tuba1a, Dab1, Zfp521, Fabp7, Brinp1, Zbtb18, Bcan, Mycbp2, Klk8, Vangl2, Tph2, Ldlr, Col4a1,
Sox11, Nrp1, Dmrta2, PCDHA, L1cam, Hsd11b1, Cers6, Gal, Clcn3, Pou3f3, Cit
